E2F4 (part 1 of 4)
Homo sapiens, Harmonizome dataset ENCODE Transcription Factor Targets

E2F transcription factor 4, p107/p130-binding. The protein encoded by this gene is a member of the E2F family of transcription factors. The E2F family plays a crucial role in the control of cell cycle and action of tumor suppressor proteins and is also a target of the transforming proteins of small DNA tumor viruses. The E2F proteins contain several evolutionally conserved domains found in most members of the family. These domains include a DNA binding domain, a dimerization domain which determines interaction with the differentiation regulated transcription factor proteins (DP), a transactivation domain enriched in acidic amino acids, and a tumor suppressor protein association domain which is embedded within the transactivation domain. This protein binds to all three of the tumor suppressor proteins pRB, p107 and p130, but with higher affinity to the last two. It plays an important role in the suppression of proliferation-associated genes, and its gene mutation and increased expression may be associated with human cancer. [provided by RefSeq, Jul 2008] (NCBI Entrez Gene Database, 1874)

Link: http://www.ncbi.nlm.nih.gov/gene/1874
Set type: transcription factor
Association: target gene-transcription factor associations by binding of transcription factor near transcription start site of gene
Measurement: transcription factor DNA-binding by ChIP-seq

Genes (10896):
CD81, CT62, NKIRAS2, MIR620, HEG1, RNF138P1, CPTP, CNTNAP1, LMAN2, GAS1, BMF, DCUN1D5, P2RY11, SNORD114-31, LSM10, GAK, FARSB, ARL2, HCG25, ARHGAP45, ABHD11, ADAMTS9, ARL14, LMX1B, CAPRIN1,
DHRS11, PLA2G4A, MIR2861, GFI1B, ARL4C, DCLRE1A, NOP14-AS1, ADAM17, ATXN3, KDM6A, RPF2, OSBP, ANK3, HNRNPH1, KBTBD4, ICE1, ARHGEF18, COL4A1, EIF2AK1, E2F3, DOLPP1, GCLC, GALNT15, MATN4, BNC1,
LTN1, DHX37, MCEE, RSU1, SDHAP3, CREM, MIR133A2, RDH12, SMPD4, SECISBP2L, MIRLET7BHG, MAN2B2, PLAGL2, LRRC61, CRIPT, MIR3180-5, EAF2, POLR1A, PCGF3, SDR39U1, OPLAH, CHD1, ACBD6, NCBP2, PSRC1,
RNF6, CREBRF, MYORG, LOC100507217, MIR4530, MIR3663, DISP3, RMDN3, HS3ST3A1, MIR484, HDLBP, MROH8, PSMB5, SLC5A6, PCMT1, ARHGEF39, FBXW7, DKKL1, RAD50, PPARA, GALNT11, LRRC73, IRX2-DT, MAP2K4, SCD,
CLEC9A, CD59, ANKRD42, FLJ30679, ACP1, CHKA, PTGES2, ARHGDIA, GLG1, SIRPA, PLCD1, EARS2, HSPA1L, CHAF1A, IFTAP, COL6A4P1, NDUFS1, CDH3, CACNA1D, IL2RG, KIAA1549, DERA, HPD, IRS2, ROM1,
CDA, SF3A2, RPL10A, RUNX3, SLC38A2, MMP8, FTL, NTHL1, CNIH1, SCAI, COG7, FETUB, PDLIM7, EXO5, ANKRD24, PSMD1, NDFIP1, MIR1231, CIZ1, COL23A1, FKBP1A-SDCBP2, FOSL2, MMS19, DNAJC8, SEC61A1,
RPA1, RPN2, EP400P1, GAPT, CTSC, CCDC196, GTF2F1, GRM8, DNAL1, RFPL4A, MACROH2A1, BOLA3-DT, PSME4, FRMD8, KERA, PXDC1, GNAO1, KLF13, LY75-CD302, MINK1, RBBP7, FARS2, BCAS2, FASTKD1, MIR548F4,
KPNA4, SLAMF7, NR1D1, BAG1, PAGE1, DLX6, COPS9, DSEL, KIAA0232, CCT6A, CETN3, NFIB, KYAT1, PTK6, SEMA6A, GPR87, PIP5K1A, SLC25A17, CNOT9, ADGRL2, MIR23AHG, DIP2A, CHST10, KNOP1, NT5M,
MAL2, IRF1, BCLAF1, C5orf22, ERAP1, DSG2, LAMA5, MIR20A, AKT3, FAM78B, FIMP1, IQGAP3, RAD51L3-RFFL, KIF2A, MRPL34, PCDHGC4, CRTAP, RUBCN, ABCG1, NPFFR2, PORCN, AASDH, ELL2, BCOR, CCDC51,
PHB1, CPSF3, COLGALT2, MIR4325, NOG, OOSP2, IFI16, OASL, FRA10AC1, MIR1915HG, OR2T1, ATG4A, ARMC6, IL33R, ARTN, APEX2, CAHM, CNST, LGR4, LOC100270804, PNLIPRP3, SHPRH, RPL7, SMOX, CA13,
MFGE8, C2orf68, INTS5, MROH1, MKKS, SNORD86, CSTB, CTXN1, IFT43, AHCYL1, LOC100506207, GARS1, PIK3CD, SETMAR, MRPL9, MARS1, HAX1, JAM2, IPO4, ISLR2, NASP, HAS3, KBTBD8, NDUFA12, PPP1CA,
EFNB1, CRIM1, H4C12, FAM120AOS, MIR3197, MLLT1, LAMB2, RAB30, RPS26, DHDH, MPC2, RHOBTB2, SLC12A2, CCT3, LINC00574, RFX5, FAM120C, RAN, BMI1, RCAN1, NR2F2, PIH1D1, LMNTD2, NPLOC4, CA11,
DUSP6, RANBP9, POLR2E, AKAP8, PPIC, PHYHD1, EPC2, MED18, HHEX, SMIM14, IQCK, PKNOX2, MAGEB3, MIR1260B, FGFR4, RPL27, IL31RA, SNHG4, CCDC87, SGMS2, SH3GLB2, PPP1R15A, SDF2, MAP3K2, CHD4,
MANSC1, TEX44, NCAPH, SEPHS2, BCAR3, SLC10A5, HEATR1, MEST, FXR2, ALOX5, SCN1B, RNF43, FAM47E-STBD1, PPP2R3C, RGS16, GDF15, MYO5B, MCM7, PDPN, CDC14A, ARFIP2, PACRG, POLR1E, MIR4707, NABP1,
FUNDC1, ANKRD40, HLF, SH3GL3, SLC35F6, PAIP2B, MAGED2, MIR4667, KAT2A, DAPK2, ARPC5L, MRTO4, ABCD2, PEX7, RTL10, RCC1, CCDC85B, MIEF2, RBBP8, AGXT2, EMC8, CRKL, IRAK4, PDCD11, SNORD25,
CCDC186, CD40, NME1-NME2, ISY1-RAB43, HOXA3, FOXJ1, H6PD, MIR3610, OBI1, RDX, BMP1, CC2D1A, DNASE1L1, LINC01621, CTBP1, NOVA1, PHAF1, PANX1, PMPCA, MIR4469, MLLT10, SLC25A16, FPGT, RGL2, EEF1E1,
C3orf80, CFAP97, RAD51AP1, LPGAT1, FBXL5, LOC100288911, LACC1, LGALSL, HMGCS1, CARD19, EIF4A1, BYSL, ATAD5, ANKRD46, POLE2, LINC00111, LTB4R, ARHGAP39, CALCOCO2, RPL22, EVPL, DTX4, NAPRT, RABIF, BORCS8-MEF2B,
SMIM19, MAGOH, CKAP2L, EIF1B, FAM13C, ADH5, DENR, GLI4, DDRGK1, LINC00273, CALD1, HES1, MORC2-AS1, NGRN, RAD54L, RCC2, DYNLT1, SKIL, MTHFD2, THAP12, P2RX5-TAX1BP3, MIR449C, CAVIN2, FAM177B, RELN,
COMMD3-BMI1, DMD, MXI1, P4HA1, IDH2, SELENOI, AASDHPPT, MLLT6, ATP5PF, LTBR, CROCC, SECISBP2, ILF3, P2RX7, DUS1L, PCDHA13, MRPL33, LOC102288414, NRP1, SHCBP1, ALG12, GABPB1-IT1, CXorf38, GTF2IRD2B, SCN2B,
FBLN1, PTPRF, ACOT8, ARHGAP42, SDE2, NTN1, EPHB6, INO80C, ESM1, OR10Z1, PSMB8, GMPR, CNRIP1, PPP4R4, BOK, INKA1, RNF11, RHBDD3, LRRC75B, MIR1908, MIR3153, FBXO6, DOCK8-AS1, PIGY, SLC25A13,
CAND1, CDC25B, MIR1298, ECH1, HPS3, LYZ, LRRC4C, FOXL2NB, DYSF, ACOT1, ARHGAP36, MLH1, ANGEL2, FAHD1, AURKB, KASH5, NME1, CMPK1, NFATC2IP, SDHAF1, IL15RA, ATP6V1G3, CEP250, SENP3, INSIG2,
ATP5MC3, HHATL, MIR3936, RIBC1, RNF149, MPHOSPH6, GGNBP2, MLX, CERS5, MIR4756, CAV2, PPIL4, RNF215, GPBP1, CASP8AP2, PTPN18, FILIP1, ARFIP1, ECHS1, RBAK, PPAT, ADAMTS9-AS2, BRD9, B9D1, PRPF31,
GOLT1A, ATG13, SNORA9, C20orf144, HES6, KCNK15, GPHN, LOC644961, IGF2R, NDUFV2, GOLGA8B, CBR4, FEM1C, RTN1, ANAPC4, SMYD3, LONRF3, PIGX, AKAP5, DCAF15, CERT1, DDX24, IL23A, PPP1R2, SNORA69,
CHRNE, OPTN, MARK1, PRDM9, ACP6, NUMBL, CCDC90B, GYS1, RAP1B, ABHD18, NRN1, LHPP, SCRIB, RBM12B, PNPLA8, POP5, TAFA3, NAPA, DNAJC21, DRC10, RPS29, RPL11, EFNA3, NSMCE2, PTPN11,
COL7A1, SET, MIR614, NIN, NCOR1, ELOF1, CLSPN, IVD, CTIF, RPP38-DT, CSNK1E, PHF3, E4F1, GIT2, HLCS, FNIP2, LMF2, ALG1, ITM2A, PPP6C, MUC1, SKP1, H4C3, BCL2L2, ECM1,
MEX3C, JMJD1C, ATG5, SFSWAP, CAMKMT, DSP, PCYT2, GPANK1, SCNN1A, BLM, HOXB9, LMNB2, BLZF1, GATD1, SLC16A6, RPN1, SVBP, ADIPOR2, RYK, GIMAP5, ARHGEF26, PIP5KL1, CCDC180, RND2, PTGR1,
MIR1538, DENND3, CSRP1, CXCL12, METTL25B, POLR2L, NXF1, MLF1, PAPSS1, AP5Z1, RCAN3, FAM20C, ARPIN, CATSPERE, FN1, LOC284837, NPHP3-ACAD11, CDK10, KCNJ5, GNPDA2, PXMP2, FAM86B1, SKA3, CLGN, GNB2,
PAIP2, ANKRD29, EXOSC10, CD68, SNORD16, CEP128, NDUFA1, OR10A6, NCOA7, KLHL27, OTUD1, BRAF, CORO6, RALBP1, BBS10, PI4K2A, CLDN23, NDUFC1, PLCL2, LOC100133286, LOC100506804, RNF216, ISCA1, ME2, CTTNBP2,
POLR3G, MMS22L, RPL32, SMCR8, HS1BP3, RPS11, ALG13, OR13G1, GDPD4, PCED1A, CCR2, GCNA, DTNB, DHDDS, ICMT, CCR5, MIR23A, ARB2A, SLC25A21, PDPR, PRKCI, MIR205HG, IL6, CEP43, MZT1,
MIR3180-4, SLC10A7, ATP13A2, ATG101, ADAM30, SLC25A5, HBS1L, CCNDBP1, PCNA-AS1, HAPLN3, GJA3, CETN2, HSF1, PDRG1, RHCG, SNORA78, PSMB3, PPP1R14A, PAFAH2, E2F7, MRPL52, LOC100126784, NUP188, PRCP, MIR210,
PRKRIP1, NFX1, GFPT1, PPP4R3B, KDM4B, AKAP13, MIPEP, PRAMEF8, NELFB, PIGT, COPZ1, FBXW8, NALF2, DBN1, SGSM1, MRNIP, RPL24, RFXAP, SCAMP2, CXXC1P1, FHIT, DUSP29, BCLAF3, DRD2, DENND2C,
IKBIP, FBXO10, ERI2, DHX8, PRKAR1B, MX1, RPGRIP1L, MOSPD3, PDZK1, IFRD2, BAIAP2, CLDND2, MT1L, FNTA, CACNB4, PNN, CRYZ, LDHC, MTNAP1, PPP1R26, SND1, SAMD12-AS1, PIGN, MXD4, ORMDL2,
KRTAP22-2, SAMD4B, CAPN2, OTUD4, CDH4, KRABD3, SFXN5, DPYSL5, ABHD10, BIVM, MRPL37, HSD3B7, NVL, PRELP, LYPLAL1, PDP1, DBI, PPDPF, EFHD2, ACER3, MFN2, CNBD2, RPL35, RNF34, FIRRM,
DHRS7B, CEP152, SLC14A2, ATP1B3, MTCH1, GOLGA5, PRELID1, SCYL3, OSGIN2, ESYT2, OSR1, PFKFB1, DTD2, H1-5, MRPL58, JUND, MRPL44, PIK3R4, ALKBH7, SLC25A48, NPFFR1, C19orf44, RUMY2, IRAG2, KLHDC2,
RMP64, CRLF2, HMGN4, KLHL24, GPAT4, SCNM1, MIR449A, KDM3B, FURIN, HNRNPH2, LOC100507053, ALOX12P2, MAP1S, LOC285847, CNKSR1, NECAP1, BCL7A, LINC02914, LOC100499489, NFKBIZ, P4HA2, EPN1, RTF2, GPHRB, MZT2B,
SGCB, CARD16, RCBTB1, MSX2, POFUT2, SH2D3A, OPRL1, ACSS2, SEPTIN11, INTS8, CPNE4, MIR2117, LIG1, DLGAP5, MID2, MMP3, HEPACAM2, SMG7-AS1, CBLC, EIF4E, DOCK2, ITGB1BP1, RPL27A, PIGV, ESR2,
ITGB1, DBF4B, LPP-AS2, MIR4486, MCM8, OR51F2, B3GNT3, ERLIN2, L1CAM, PIGQ, GATAD2A, DNAJB14, PRPS1, AP3M1, ABCC2, ARMC8, OCIAD2, EEF2K, FBXL13, COPS5, POLR2D, PRIM2, SEPTIN8, CRYGS, SFT2D1,
MIR4491, ALDOC, KLHL30, IDS, DDX25, PEPD, CIMAP1B, CATIP, LINC00115, FMN1, METTL5, KPNA5, LRRC8E, STMP1, OGFRL1, ANKRD50, MED9, LIMCH1, PRDM5, NAP1L1, MCTS1, OSBPL6, SNAP29, NPM3, CGGBP1,
PTP4A2, ALS2, RPS21, PFKP, IARS2, CACHD1, IER5, BTBD19, FDPS, KDM1B, LOC100507501, AOPEP, ALG8, C11orf24, F2R, RFTN1, KDM7A, SMNDC1, MTRNR2L3, MAML1, MDFIC, LATS2, KLRC1, EHD3, CDC25A,
DBIL5P, AIFM1, PREB, CXorf58, CPSF4, SNAPC3, LDLRAP1, GUCA1C, MRPL27, PHB2, KLC1, MUTYH, MIDN, A4GNT, SLC31A1, RPL22L1, CHIC1, KLKB1, CASP12, ARFGEF3, LOC100507373, BMP5, MIR591, NALF1, CAPN10,
C9orf40, NPAS3, SHFL, CDC42EP1, ARMC5, MIR3661, ATN1, COMMD9, FADD, IMPDH1, SERPINB4, B4GALNT1, KCNK5, H1-1, CHGB, NECAP2, ANKRD40CL, MYRIP, PSMA3-AS1, C1QTNF1, ADAMTSL4, NEDD4, ARL16, MIR100, ELMO1,
PYGB, GBA1, PPP1R13L, SNORD114-26, SBDSP1, SETD1B, EIF2AK2, HLX, MISP, PHC3, CMTM8, MGC16025, SERPINE3, HROB, LCA5, PCDH10, NUDT17, ATP6V0E1, DNTTIP1, EVC2, MDP1, EIF3J, SMG7, COTL1, C2orf42,
AMMECR1L, FBXO2, DENND4A, PCBP2, HSPA14, ALDH1B1, ARID3A, SLC2A4RG, MRPS22, ARHGAP5-AS1, SLC35C1, MRGPRX1, CDH15, IFNA5, PANK1, ESRP2, NOP9, DIAPH3, OCEL1, CCDC198, ING2, ARL6IP4, NRXN2, GJA8, INPP5E,
ALKBH3, LRFN4, AZIN2, ELK3, RRP8, MIR548H4, KRTAP19-3, LONP2, CDC20, POGLUT3, DYNC1LI1, CAMLG, REV3L, GUK1, NIPSNAP2, PLEKHG2, LRWD1, NRBF2, EPN2, KLHL26, RUFY2, COBL, RNF5P1, PTPA, SNORA80B,
CSRNP1, ARHGAP29, FOXN1, CCDC61, ISCA2, LPIN3, GPR180, LOC100507250, FAM114A2, ENTPD8, LXN, DUOX1, DEFB134, NECTIN1, SLC30A7, ACTN3, MARS2, S100A10, MAP3K5, AK7, SKI, ARHGAP11B, DMWD, FBXO38, SPMIP3,
LCE3D, ARAF, DHRS3, SLC6A9, ENY2, ATG10, RBM12, PHF23, PABIR2, RAB3GAP2, HAVCR2, SNORA58, MCM3, FAM161B, RPL17, NOP2, RNF123, HAGHL, CNNM3, NAA15, FAM110A, POLDIP3, PTBP2, PEX11G, MIR4258,
RNF141, CLN3, ANKH, ACTBL2, SDHAP1, SCARNA6, DOCK5, PTX3, MIR3679, MTERF4, SNORD68, RSPH14, ARMS2, CA9, IRF5, SMIM26, CACNB1, RHOG, DRG2, CFAP210, RPL34, INSM2, GMNN, GSTK1, NSUN4,
CLDN20, IFT81, KIAA0586, LRIG1, RAB5IF, CRIP2, MYD88, DYNLT3, GREB1, BCL7C, RPL13AP5, TEPSIN, KMT2C, CTNNAL1, MRPL18, CDC27, GATAD2B, GBE1, CEP97, EPB41L4A, EEF1AKMT3, GPATCH1, GPI, ACTN1, MLF2,
LOXL3, SDHA, POLK, ALDH4A1, GFOD2, RAC1, CISD3, NMB, CDC45, MSRB2, BAZ2A, NAA38, ASPHD1, ASAP1, PBX1, MST1L, PIGO, CUEDC1, RNF139, CSF1R, PELO, CDKL3, SMARCD2, NKX2-8, CDC42BPA,
NUP153, ATRAID, CPLANE2, SIK1, SIPA1L3, ANKRD54, HELB, EPYC, MT1E, RBM38, RAB32, PSORS1C2, HNRNPH3, LONRF1, ATP5F1D, ADARB1, SLC35B4, ARHGAP10, PRKACB, LPAR6, CBL, BOD1, COL4A3, SNORD102, ABHD15,
GGA1, LTBP1, FOSB, MTM1, DRAXIN, CFAP77, CLP1, RPP30, NDE1, ETV3, PIF1, CCDC8, DLG5, GLMN, HOXA2, MARCHF5, HDHD3, PHOSPHO2, C12orf75, ASB1, HBQ1, NPHP1, LOC148709, HSBP1L1, GARIN2,
ODAD1, EP400, JUNB, H2AZ1, CSNK2A1, SLC16A13, CUX1, PRPF40A, CHRNB2, CWC15, ASXL2, PPM1B, RPAP1, CPNE7, DPP7, RPA3, GMFB, C2CD4A, NDST2, CDK2AP2, FST, SERGEF, SNORD45B, BTRC, SLC44A3,
HPGD, ARMC9, ARFGAP3, ALOXE3, ATF5, CWC25, GMCL1, KHDRBS3, FBXO9, PLOD2, CENPW, SESN2, RABL3, JPX, GPX1, EBF1, KRT15, PVT1, NXPH3, POLR2C, BPNT1, RRAGB, ACBD5, ARL4D, FGF5,
MTDH, CSKMT, NDRG2, SLC25A15, APBA3, DDX11, CYB561D2, SAC3D1, PKP2, EPHB2, LINC00184, MAN1A1, PUS3, ANO10, MIR4779, NCBP3, AP4S1, APH1A, OSTF1, SLFN13, FLYWCH2, AMZ2P1, EME2, GMPR2, HSPBP1,
PARVA, CHD2, RAD51D, CYP51A1, G6PC3, PLEK2, LOC285074, ITPKA, COPS7B, MIR4678, ATP6V1G1, CD47, ARHGAP11A, GPR156, DUSP7, NES, CCNE1, ENDOG, ADAMTS6, KCNG1, PCSK7, SMARCA4, PI4KB, PRKN, FBXL18,
MON1B, EIF4E2, PDCD10, NIPSNAP1, LIPI, BCL3, SCRN2, PAXBP1-AS1, MDFI, IL7R, MFAP3, PCDHB2, IGIP, OTC, LOC653486, PLK3, CLTB, SLC36A4, CUEDC2, MON1A, CDCA5, TEX55, RPS6KA3, ANP32A, SHQ1,
KRT80, NDUFS8, MIR4434, IDH3G, MIPOL1, COMMD1, ERMARD, PEX12, SLC25A46, APOA5, NDUFA2, NNMT, EIF5B, ALDH1A3, MPST, SNORA61, MIR1469, MIR27A, ARHGAP32, PHKA1, SNORD30, SFXN4, RNF111, CDK16, PAGR1,
ENKUR, PCYT1A, EML2, RAB3D, CDK20, SNORD81, PABPN1, CTSV, PCSK5, MIR191, POLR3D, MIIP, PRELID2, HCFC2, FBXL9P, RASGEF1C, PDK2, SCAP, FBXW11, SLC16A10, SINHCAF, DDX5, MIRLET7B, WHRN, DPY30,
LOC100630923, BST2, SCNN1B, ETFA, CCL26, SDCCAG8, IFT25, MIR1276, CAPN7, MIR550B1, PCYOX1L, SIPA1, SKIC2, COL26A1, PRSS41, F11R, COG2, CILK1, RP1, NRGN, ODC1, ATG16L2, BICD2, NPY1R, RSL24D1,
CHSY1, RAD51B, MCM3AP, CMTM6, RBM18, PSEN2, CHLSN, INTS1, CBLN3, SMPD2, MANF, EXOSC5, ACTR2, LYRM4, CEP57L1, OSGEPL1, BCAN, PPP2CB, BTN2A3P, CENPS-CORT, MED1, PEX6, NOTCH2NLA, RNPEP, GATD3,
MARCHF2, RAB20, PRTG, FOSL1, ADCY4, GDPD3, MTF2, PFN4, PA2G4, NEUROD4, NR2F6, GNRHR2, RPL23AP53, ME1, PAK1, INTS10, SEMA4B, FARP1, APLP2, MIR1253, CD160, PPP1R8, DPY19L2P3, LINC00862, OGDHL,
ARHGAP26, PTTG1IP, H4C4, DCLK1, PTER, SCMH1, PAK4, ARGLU1, NARF, EXOC8, ARSI, PEX14, AHCYL2, PFDN2, ARPC2, SNORA50C, LOC100134368, FBXL16, RAPGEF5, DCTN3, FANCB, CELSR3, SEC31A, DNMT3B, MMACHC,
PAEP, DNMBP, BLVRA, NOC3L, AMTN, LCMT2, NBAS, FERRY3, MZT2A, ADGRA3, CEBPD, KATNAL2, MIR378D2, KDM6B, MAGEF1, FLJ44511, OR5D14, MIR375, MINDY4, DDX60L, MBTD1, SDSL, RIBC2, ADGRG4, CIPC,
RPP14, RCAN2, FAM221A, JPT2, SNHG3, FKTN, LCP1, IVNS1ABP, APOBEC4, CCDC93, CCDC24, GALNT6, CTF1, CD52, KLHL25, SLC22A10, DEFB125, MED13L, PIGU, RXRB, SCN9A, NOS1AP, SEC16A, MAN2B1, PTK2B,
L3MBTL1, FERMT2, NAA35, DOCK3, CTDSPL, CHMP5, MRPS17, CLCN3, ARC, C1orf174, CIMAP3, CFAP298, ACAT2, MPZL3, OTUB2, PALMD, DDX51, KLHL22, MIS12, AURKAIP1, ERC2, POGZ, SLC6A5, MRPL28, PLEKHM1P1,
PAM16, ODF2L, LOC100379224, CDKN1A, LOXL2, APOL6, MIR1258, FZD4, LOC645513, AKTIP, PDXDC1, CTSA, MTFP1, MITD1, SELENOT, SLC66A2, KCTD7, RTEL1-TNFRSF6B, MIR3175, FASTKD5, POLR2B, ATM, MTAP, FBLN2, EXTL3,
CCZ1B, PTPN2, MED15, RIC1, NPC1, ANKRD52, KLHL4, PTGER4, LANCL1, FMO4, RPS12, PSMD4, LOC100190940, PDLIM2, IGF1R, FLVCR1, C6orf52, CD320, FANCM, CDK2, NDUFAF6, MEF2D, LITAF, CLXN, CTSF,
PUDP, EWSR1, LMCD1, HSD17B12, MIR663A, COL4A2, MAP1B, EIF3A, MBLAC1, NUPR1, ENSA, CTHRC1, C17orf100, PBXIP1, IMMP1L, DDX56, GEMIN8P4, H2BC8, DZIP3, CASP2, ABHD3, ATG2A, PGRMC2, MGLL, SLC16A5,
ODR4, LOC283335, DNA2, RDH14, B3GNT2, MIR135B, ATP5F1E, CNN2, PABPC1L, OR51B2, NACC2, PDE6D, ERCC6L2, OSBPL11, ACSS1, CR2, SLC9A7, ASB16-AS1, DDX39A, PLA2G4F, ACAP2, NEIL1, ARK2N, MIR3649, NAXD,
MRPL11, GSTP1, LOC283922, SETD3, MIR30E, PPP5C, IL12B, FSAF1, NUP50, SESN3, DNAJC5, DISP2, CLCN1, FADS1, SLC34A2, RAB13, CYBC1, MYOF, H2AC7, CEP295, CDK7, FOXC1, PDGFRL, ALDH6A1, CLNS1A,
BAZ1A, PLA2G12A, LIG3, NFYC, IL33, HOMER1, EIF4G1, ADCK2, PPP1R14C, MAST2, CFAP69, NDUFAF7, NUP210, IL20RA, LOC100506713, DCAKD, FOXP4, SEPHS1, PPP2R3A, FRMD6, RBBP6, SDHAF4, SNORD114-8, GSDMD, HIKESHI,
RPS28, LOC100507600, KBTBD2, MIR2052, NEDD4L, RABEP1, INPPL1, PPFIA1, ATE1, APBB3, MIR4733, COPS2, DELE1, FAM151B, RAD23A, MTRF1L, PBX4, FARSA, POLR3K, CCDC191, DNM1L, GNA13, ACADVL, EPN3, SACK1H,
MRPS14, C22orf23, FAM53A, SDHD, HDDC3, RPL30, PFN1, DEXI, OTX1, IFT38, BANF1, PANK4, DHX38, ASIC1, EFNA5, ARMH1, LOC100131496, PRKAG2, LINC01816, HFM1, BTF3L4, GPR37, RTN4R, MCOLN3, MATN3,
ALAS1, RBMX2, INPP4A, RPL23A, EI24, PRR12, CBFA2T3, HLA-DMA, PPM1H, NAA60, NUDT15, CNIH4, PTH2, PPP2R2B, MED30, AP1S1, SLITRK1, OR13J1, DDX18, MIR553, RANGRF, P3H2, AMT, SEC31B, MIR3119-1,
HERC5, MFNG, MIR30D, ADCK1, CAMP, OBSL1, AGBL1, FITM2, DHODH, SLC26A9, CTTN, OR6C76, NHSL3, IGFBP3, GDI1, PSAT1, AUH, ELMO3, LRRC27, NDUFB10, RSAD1, OSBPL8, CSF2, ELP1, IKBKB,
MIR4479, LOC100505622, CABYR, HHLA2, ASAP3, PELP1, ROBO4, PPP2R2A, ENKD1, RPL36A, NOL6, MPP3, MIR3613, CRYZL1, RPS13, COL4A4, SELENOW, LCN2, PBX3, C7orf57, FAM81A, SCARB1, AUP1, MAP4K1, AGAP11,
TRIR, SFXN3, SEMA6C, LYSMD1, GPBP1L1, PLIN5, NUP214, SLC67A1-AS, SLITRK6, RUNDC3A, SLC26A11, CYP3A43, ABHD13, HIGD2B, SAT2, MIR4461, PCDH19, EPCAM, C16orf86, NKX2-1, RHOA, JPH2, DYNC1LI2, MARCHF4, JKAMP,
NABP2, SNORD29, RNF157, CLDN6, SNORD28, CHI3L1, GMPPA, BCKDHB, C2CD4C, PPM1G, SCO1, GPR20, BDH2, LOC100506393, JUN, SNHG20, ODAPH, DDX42, HSPA4L, RAB4B, MRPL22, MICAL1, LOC100130987, GJC2, SCO2,
EID3, CIAO2B, PRPSAP2, DNAJB2, RELB, EPAS1, NIPAL2, NOC4L, POLR3C, ENC1, H2BC3, HDAC7, EGFR, NEDD8, HSPA12A, PALB2, IGFBP6, MIR1204, LOC100506314, SNORA67, ACOT7, DKC1, AKAP17A, RAD51C, HNRNPR,
FAM161A, MTERF1, MBD2, LOC100505658, MIR449B, RTN4RL1, OR4C13, NBPF3, PRR34, CRELD2, RNF44, EIF2B4, SLC1A5, CEBPZ, MRPS24, SLC52A2, SLCO2A1, NFATC3, GUSBP4, CFLAR, MFAP4, EFEMP1, ARL4A, CDK17, CHURC1-FNTB,
CDKN2A, HNRNPD, RS1, SLC9A5, AEBP2, PLCD3, E2F8, SMC4, SLC4A7, BCS1L, POLE3, LOC100287042, PRAME, FADS2, NOTCH1, CDS1, CNTROB, LUZP1, BOLA1, LOC100128076, PHKG2, LRP4, CDC37, LOC153684, PDX1,
GAS6, ENTPD7, ACBD7, MIR101-1, HYCC2, RERG, ILDR2, MIR4669, PLEKHA3, PDE8A, P2RX6P, SNORA13, GAS5, RRBP1, IFT46, EIF3K, LOC283856, IRX2, PRDM10, BAG3, KLHL15, PTGFRN, DPY19L1, SLAMF1, DAPK3,
HCCAT5, MIR762, CELSR1, NAMPT, ASCC3, SNORD113-2, MIR196B, PUSL1, CDNF, ATP6V1C1, CNOT7, CATSPERD, NDUFS6, MAPK3, SNAP23, DCUN1D3, ARHGAP27, ABCA3, KIAA0513, EEF1E1-BLOC1S5, HSPA5, SLC25A53, CETN4P, RADIL, PAPOLA,
PGBD1, EIF1AX, RPL23AP7, DENND6B, SBDS, MIR3651, FAM24B, CCDC174, MCF2L2, CHEK1, CRTC2, AMFR, PDPK1, PARL, POLE4, SLC2A8, EXD1, RMC1, SLC25A51, BSN-DT, IRAK1BP1, SH2D5, RIPOR1, PON3, CLCN5,
EID2B, GSTCD, GAB2, EIF1, RAC3, LOC143666, RGMB, SLC25A20, TESMIN, ALK, OR5A1, LEKR1, PITPNA, HELLS, RAB1B, AFDN, CLK4, SBNO2, CLN6, NLGN3, NID2, CDH24, CIMIP5, CNPY2, RFX7,
MED23, DEPDC1B, SAP30BP, JDP2, CCDC59, MIR551B, PPP1R12C, BAD, SNORA16A, CENPE, GSDMA, CUL1, MIR4451, SFI1, DNAI7, OXR1, IL20, MIR4763, BDKRB1, PLEC, GBP6, GDPD5, LEF1, MIR3913-1, RPSA2,
PMS1, CATSPER2, PRICKLE4, AP1S3, SNORD114-20, C1QBP, CHRNB3, LCN15, FEM1B, IRF2, PWP1, METTL18, RPL28, HINFP, POFUT3, CHIA, SERAC1, C1orf56, CCDC102B, DEF6, BSN, CIAPIN1, DUT, PUM1, PCDHA6,
SLC35H1, POLG, SGTA, PGGT1B, NPHP3-AS1, PITPNM1, MYO9A, CXCL3, C3orf70, EEA1, CLIC2, AADAT, KRTAP12-4, SNORA6, CDKN1B, MIDEAS, NR3C1, NAGLU, CCDC150, NPTN, IPO5, IFIT2, GHR, OTUD7B, QTRT2,
FGF8, GLB1L2, IFI6, GRK5, KDSR, HOXC6, MEIG1, MRPS27, OR8G5, GINM1, CMC1, PCBP1, CS, PLPPR2, RAB2B, ITGB8, PPP1CB, CASP7, ITPR1, DYNC1I1, PHF5A, AHSA1, OSER1, CYP46A1, SCAF11,
RALY, NR6A1, LOC644838, DCTN2, MFSD8, LOC729506, LOC730101, MIR636, POLR2M, SAAL1, ABL1, PTPN23, HDGFL3, SNORD101, RPUSD4, LOC646214, LPL, SLC2A13, MIR4275, IRF7, HOOK1, SIGIRR, MSLNL, EXOSC1, OR2A12,
NUAK1, EGLN1, RAB28, ETFB, CLCC1, DENND5A, MEI1, CHN1, FOXD1, IBA57, AQP9, SEMA5B, MBOAT2, BCAP29, KAT5, ABI2, RPIA, ERLIN1, DDX12P, SAP30, RHBDD1, CCDC18, CLASP1, COG1, KCNAB2,
AGL, HSPE1, PITPNB, ONECUT2, HMMR, CTXN3, KIAA2013, PARD6A, CLASP2, GRN, CCP110, B4GALT2, MAPKAPK3, HOXA1, RHOB, CLK2, COMMD3, PLEKHG4, MAST4, RTEL1, IL1RN, PRDM1, RSF1, NRON, INTS13,
SENP7, RNF145, MRPS21, CLDN12, MS4A1, LRRCC1, EGR4, LSM4, SNORD42B, PTK2, CCDC137, DIS3L, AVPR2, MLLT11, SERTAD2, ATRNL1, DHX40, PTGR2, NUFIP1, BSCL2, CHRNB1, IFT88, IL10, RNF121, SLC25A6,
POLR2A, PAQR3, RGS17, LRAT, CRABP2, ASB6, HEXB, FMO9P, SAMD5, AGBL2, NRAP, SLC9A1, REC8, NEMF, GCLM, SHMT2, FRMD4B, DUSP9, SNORD49B, NANP, CBX4, PIK3R6, PHF20, FOXM1, PRR13,
RPAP3, COG8, HMGCR, NSUN2, PARP11, DPH7, FAM76B, ASH1L, RNASET2, MYL1, CRADD, DCTN5, BMPR2, H3C11, GLTPD2, CCDC39, ATP1A1, MIR17, DIRC1, GNPAT, GM2A, NOL7, SNORA71D, PRPSAP1, ELK1,
NEURL3, OGG1, ELP6, C3orf36, PITRM1, HIPK1, HSF2, KDM5C, CHAT, EXOC4, RPS10-NUDT3, MIRLET7A3, LRRC74A, C1D, IFT57, PDXDC2P-NPIPB14P, ADSS2, GK5, ATF7, BRWD1-AS1, NUBP2, DDX50, SLC39A10, MIR130B, C19orf73,
LCTL, BMP8B, NMT2, LTB4R2, CREG1, SLC35F3, MIR4784, RAET1K, POP7, MRPS11, CAPZA2, H4C13, PIDD1, RAD54B, MIR4664, EXT2, B4GALT4, PRPF6, IDI1, ATXN10, FXYD7, H2BC11, NIP7, KLF6, RICTOR,
GP1BB, NAA16, OR10A2, SMOC1, ZFTA, RBM26, CFAP96, CABLES2, DDIT4, LPCAT4, GON4L, COQ3, GDI2, MSH3, LOC100288748, CHCHD7, PPID, RCAN3AS, PALD1, ABCA15P, MYO9B, ACTR5, CDPF1, NAT9, KCNC4,
CDS2, ADORA1, SNHG12, SLC27A4, EED, GABARAP, F3, CEP170B, CDR2, HOXC10, DDX39B, CHD7, RANBP10, CENPI, DIAPH2, IFNGR2, CHCHD5, RPP38, AGFG2, ELAVL2, MYCBP2, FGL1, SLC26A2, EHD2, MAP1LC3B,
SLC25A29, IQGAP2, APEH, PROS1, CCNF, PIBF1, RELA, PEX19, DDX47, NCR2, SLC25A37, ANKRD10, EBP, PTTG1, IFT20, NUMB, DIXDC1, PHTF2, AKT2, RPS3A, GRB10, NIPSNAP3B, AP1M1, SGCD, EBAG9,
ATG4D, RNFT1, GYG1, SLC35B1, AMD1P2, GRK3, FBXO46, KDM5D, NUDT6, DEK, RC3H2, LIN7C, NMNAT1, LARP6, CENPA, HIBCH, DNAAF6, PCF11, CENPV, SLC25A39, GLT8D2, RNF144A, IMPDH2, HOXA10, COA4,
PLIN3, PROCA1, RPS16, SH2D3C, PRR15, CHRAC1, NECTIN3-AS1, CHUK, FRS3, PXK, SEPTIN7, GATA3, PER1, CD14, PTPN13, NOX5, DDHD1, ICE2, CELF4, NT5DC3, TIMCC, CLCN2, CAND2, APTX, SEMA3A,
ADRA2B, NRF1, AFAP1L1, RABGEF1, LRCH3, GABRA1, FYCO1, CTH, CMSS1, NRP2, PSMC2, PLEKHN1, ODAD3, DCAF10, DRAM1, DFFB, RALGAPA2, SPOUT1, ADH4, EML1, BLMH, ECHDC3, DMC1, SLC39A13, CRNN,
SMU1, RHOT1, LOC648987, ATF7IP2, MIEF1, FSIP1, NUDT4, AARS1, PDCL3, MEIS1, CCNJ, NOB1, MSTO1, NR4A2, GEMIN6, PTPN9, RAB29, CENPS, MIR196A2, FKBP2, MYC, NSDHL, COL12A1, C12orf43, FBXO24,
SGTB, SHROOM3, PRXL2C, BAHD1, CGRRF1, NEAT1, RIT1, RNF169, HDIP1, RASSF5, LINC00486, ESAM, C6orf120, ARL5C, PITX3, PDGFRA, FRG1, LOC389705, PLEKHH3, MYDGF, IGF2BP2, SEC13, MIR4668, H3C6, POLRMT,
IFT122, SIPA1L1, MIR3714, CBX2, CSTF3, NSMF, DNAAF11, CASP10, ERRFI1, RTL6, SCAF4, ARB2BP, DYRK1B, FOXQ1, AQP4, MIR301B, FEM1A, LOC152225, NPBWR1, C8G, EPCIP-AS1, CENATAC, FGFR2, FBXO28, FAM149A,
C18orf54, LINC00102, SNHG29, BAK1, NKD1, AIMP2, SLFN12L, FOXRED1, ATP8B1, GET3, ISG20, MMP16, CCNK, CCL3, CTPS2, INTU, PTPDC1, CLLU1-AS1, PRDX1, MAP4K4, PKIB, PCNT, IQCE, MIR1468, GPC5,
C16orf46, BBX, ZNG1B, HERPUD1, GNAI1, FAM120A, SNORD11, PTRH2, AHR, ATF3, RUNDC1, MIR718, TENT5D, PPP1R37, PDS5A, BLCAP, AGPAT1, PCDHA8, RNU12, GUCY2C, PDE4A, MRPL41, PLEKHA1, MRPL39, CCNB2,
GTPBP8, EBLN2, LKAAEAR1, SHKBP1, MLLT3, ABRAXAS1, LOC339874, BRAP, ACTG2, CHP1, SMIM7, CRACR2A, S1PR1, AHSA2P, MIR4634, LMNA, SNORD12B, LMOD2, IGSF9, MIR4266, ELOVL4, PEA15, GPR63, RPL13A, HS3ST1,
MGAT1, ERVK13-1, ATL3, EML3, PEAR1, ABCD1, LYN, HLA-H, DNAAF4-CCPG1, NBEAL1, CPEB2, PEX11A, ANAPC7, COQ2, ENOSF1, PDZK1IP1, PTPRM, SETBP1, COX16, OR51L1, PDCL, PATZ1, CNOT2, DAG1, ATP6V1A
